Organism: Homo sapiens
Source: Harmonizome dataset COMPARTMENTS Text-mining Protein Localization Evidence Scores 2025
Set type: cellular component
Association: protein-cellular component associations from automated text-mining of biomedical literature
Measurement: association by text-mining

Genes (1000):
HCLS1, CTTN, SH3PXD2A, WAS, SH3PXD2B, SRC, VCL, TLN1, WASL, TLN2, TNFSF11, CTSK, CDC42, WIPF1, MMP14, PTK2B, DCSTAMP, ACP5, SCIN, GSN, RHOA, NFATC1, VPS72, CFL2, FN1,
FSCN1, BCAR1, NCK1, FERMT3, AKT1, OCSTAMP, CSF1, MMP9, DNM2, MYH14, HCK, PTK2, PTPN12, ZYX, FLNA, FMNL1, PSTPIP1, VASP, GRB2, FNBP1, ARHGEF5, AFAP1, SVIL, TOX4, TGFB1,
PALLD, CBL, ITGB3, DOCK5, ASAP1, CALD1, WASF2, CD44, RHOU, DIAPH3, RAC2, EGF, VTN, EZR, PFN1, KIF1C, PHLDB2, PLEK2, RHOC, MMP2, TRIP10, CSF1R, PLEK, ARHGAP35, ATP6V0D2,
PIK3CG, CLCN7, CRK, PIK3CA, CLSTN1, PIK3CB, MSN, CXXC1, TNFRSF11B, ITGB2, VAV3, FLNB, ICAM1, MYO9B, SYK, FHOD1, PFN4, PFN3, CCL19, ITGAV, VAV1, RABIF, FLNC, PSTPIP2, FNBP1L,
NCKAP1L, FGD1, INPPL1, CSK, TNF, GAPDH, FZR1, ILK, CXCL12, RDX, ARF6, LIMK1, WASF1, FOS, CCL21, BAIAP2, MYO10, CCR7, IQGAP1, MAPK3, TGFB1I1, ARPC2, IL1B, DOCK1, GIT1,
SYNJ2, RHOG, CALCR, GIT2, PAK4, FYN, ARHGAP1, GABBR2, IL6, ADAM12, AMPH, ARHGEF2, OSCAR, ITGAM, PLS3, EPS8, LYN, IL4, RAPH1, LASP1, ARPC1B, LPXN, EGFR, TRAF6, CSF2,
TYROBP, CTNNB1, VCAM1, RHOB, NCK2, FBF1, BIN1, CD4, HDAC6, KANK1, BGLAP, AKAP12, FERMT2, NEXN, SYNGAP1, ROCK1, PXDN, PXDNL, CD86, TAGLN, DNAH8, CDH17, IFNG, DLC1, APBB1IP,
FES, INF2, TP53, CXCR4, SLC9A1, AFAP1L2, IL10, CALM3, ACTR2, ITGAX, ITGB1, WDR1, PTEN, CALML3, TRPM7, SH3KBP1, CALML6, ARHGEF6, CALML4, CALML5, ARAP3, ROCK2, LCP2, CCL2, DBNL,
CDH2, MYO1F, SKAP2, ITGAL, CA2, CAV1, CRKL, FGR, RUNX2, AFAP1L1, PLEC, TAGLN3, STAT3, FERMT1, TAGLN2, SLCO6A1, ARHGDIA, CTSS, RAB5A, IBSP, TRPV2, CD80, CD8A, CDH5, PTPN1,
PTPRE, PTPN11, SOST, SNAI1, TNS3, IL1A, PTPRC, ABL1, PIK3C3, ARHGEF7, TIMP2, SCN8A, WHAMM, LCK, CD40, MYC, PACSIN2, DNM1, PECAM1, TCIRG1, WIPF3, PLS1, LSP1, PPFIA1, ARHGEF28,
CD47, MCF2, TRPV4, PTPRA, KIF9, ACTN4, TLR4, FARP2, ACTN1, OSTM1, LOX, ASAP3, ARPC1A, ACTG1, PLEKHM1, JUN, PALD1, FMNL2, MTOR, SNX9, TIAM1, SP7, RND3, ITSN2, DSTN,
FGD6, SIRPA, ERBB2, WASF3, TNFRSF11A, JMY, RAPSN, CCR2, FBLIM1, SH3GL1, INPP5D, MRTFA, MRC1, RHOJ, ARF5, PLCG2, GLMN, ADAM19, NFKB1, ARAP1, FCER1G, LIMS1, TNS1, AMOTL2, TIMP1,
CLASRP, HIF1A, PLAU, STARD13, SRF, CXCL8, STIM1, ITSN1, PTRH2, CCL3, ARF1, RHOQ, DOCK8, ABI1, ERLN, ITGAD, SLC4A2, SCN5A, ARPC3, DDR1, PLEKHA1, CLASP2, CCR5, TWF1, TWIST1,
MYOCD, CD163, ZAP70, SCN10A, IL13, ADAM17, TMOD4, SNAI2, RHOF, SYNJ1, RHOV, MACF1, IL17F, SELL, NFKBIA, OR10Q1, INPP4B, CAPZA1, LOC124905743, CYTH1, BAIAP2L1, NCKIPSD, UTRN, FSCN3, JAM2,
CD34, FCGR3B, PARVA, DOCK2, DIAPH1, ADAM8, SRGAP2, KANK2, ICAM2, SPARC, F11R, MMP1, KLF5, MMP13, ZEB1, LPP, ATP12A, ATP4A, MYMK, RHOD, JAM3, SLTM, CXCR2, CORO1C, CYTH3,
FGF7, PPFIBP1, ARHGAP5, IGF1, CD2AP, EFNB2, ACTR3, IL2, KDR, CYFIP2, CAPZA2, RTKN, SKAP1, INS, CD9, PLCG1, BMP2, TJP1, SORBS3, FYB1, HPX, NGEF, SDC4, CD68, CCL5,
SELPLG, SELE, SEPTIN9, BTK, CLIP1, SPI1, ESR1, EPHB4, VWF, SLIT2, CX3CL1, FMNL3, RHOBTB1, PTS, PLAUR, SEMA4D, ARHGAP24, VAV2, ADAM15, GSK3B, MAPK7, PARVG, NEDD9, DNM3, PIEZO1,
SLIT3, HBEGF, MMP3, PRKCA, PLG, PRKACB, RAB8A, ERC1, TRPC6, MITF, WNT10B, OR52M1, CCND1, CD83, FGF4, PRKACG, FGF18, ATP6V1C1, TREM2, CAPN2, PFKFB3, DBN1, EPB41, SELENOP, SORBS2,
CYTH2, BRK1, CD36, ARHGAP26, MYO1B, CTSB, SCARB2, PTGER4, MAP2K1, RHOH, AGRN, PRPF38B, ITGB1BP1, FGF9, SHC1, RIPK2, SOS1, KCNN4, ARHGEF11, RAB11A, MYL9, MMP8, TLR2, FGF3, LIMK2,
SCARB1, THPO, RAP1A, THBS1, ITGA2, WNT5A, DCST2, CORO1B, RNASE1, ERVW-1, FGF5, FGF20, NTRK1, MMP12, SEMA3A, SCN4B, MMP7, FGF22, ATAT1, PDGFRB, FGF16, FGF6, GNA13, MYPN, BMP6,
SWAP70, FGF10, FGF17, WIPF2, ITGA5, SMAD2, TPM4, IL3, CTNND1, CX3CR1, SDC1, CORO1A, MYO5A, PDLIM1, CCL4, LAMP1, NFATC2, FGF8, RND1, PRKCZ, RAB40B, TGFB2, RAB6A, TNS2, LGALS3,
CD274, LOC107985101, MAPRE1, TMOD3, ARHGAP17, CDC42BPA, SPTAN1, ARHGAP22, SCN1B, TINAGL1, ARPC5, COL1A1, HSPG2, BIN2, PTPN21, S1PR2, ITGA6, RHOBTB2, PPARG, ITGA2B, CD28, VAMP7, PLD2, FCGR2A, DAG1,
ABL2, SH3BP2, MYH10, MADCAM1, EVL, EPHA2, PF4, RACK1, SSH2, PPP1R12A, MYH9, ANK1, CCL22, SMAD3, RAP1B, HOXB8, IRF8, INPP5J, LAIR1, OSTF1, FLII, AGXT, SMAD4, PDPN, STAT6,
LUM, CYTH4, RALA, OBI1, CLASP1, TPM1, FLT1, GJA1, SRGAP1, FMN1, PI3, CNN1, PPP1R9B, COBL, FCHSD1, TFRC, RAB27A, GP6, RND2, SCN11A, ABI2, DCN, FURIN, SH3GL2, SNX10,
ADAMTS4, EIF2AK3, DAAM1, IL18, SSH1, SCN1A, POSTN, SEPTIN6, CCN2, SEPTIN7, BCR, MEFV, MARCKS, PDGFRA, NCKAP1, ATRAID, ARHGEF12, CASP3, NCF1, ARHGEF26, PLCD1, MAPK8, CD19, FGD4, LRP5,
IL11, ARHGAP25, PARVB, DIAPH2, MAPK1, PTPN18, EEA1, NOXO1, DNASE1L1, ALCAM, CCL18, GP1BA, VCAN, NES, NGF, MYL12B, TNS4, FOXP3, ANLN, PHPT1, CXCL10, ARAP2, NOX1, LMNA, THY1,
PPP1R18, BICDL1, ORAI1, BCAR3, DKK1, PHEX, PTPRB, ARHGAP19, MAFB, BCL2, TJP2, ITGA4, MAPRE3, ACTA1, HMMR, MYOT, YAP1, CASP1, CSF3, SERPINE1, ACTR3B, DAAM2, STAT1, ARHGDIB, APOE,
TMEM97, MAPK8IP3, CD63, INPP4A, AIF1, FCGR1A, ARHGEF1, CXCL1, SCN4A, RAB3D, IGF1R, CARMIL1, ADAMTS3, MYO6, ROBO4, CYBB, TWF2, PTGER3, KNG1, PTHLH, VAMP3, CTSZ, KLHL41, ATP6AP1, TEK,
ASAP2, ZNF841, LRPAP1, MYH11, EDN1, NHERF1, KCNN3, HDAC9, ADAM28, PKM, FCGR2B, CCR1, TNFRSF1A, PTPN6, MMP24, PACSIN3, ADAM10, DOCK3, NRP1, FCHO1, DEF6, S100A4, TPM2, SSH3, ARF3,
SIGLEC15, AXL, MTSS1, PRKD1, CCR3, ITIH4, MRC2, MYOC, CDK5, LIMCH1, CD276, FOSL1, BGN, MMP23B, CD151, CD99L2, RAB14, CD99, FDPS, SYT7, ACTR3C, NID1, KLF4, SCN3B, GPR68,
IKBKG, TUBB6, KIT, CD209, PTK6, VEGFC, NEB, PLEKHG5, HSP90AB1, MEPE, ANXA5, VIM, ADAM9, PIK3R2, MMP17, HRAS, ELMO1, CLTC, GNA12, TCHP, STX4, DTNA, ANK3, SYNE2, HSP90AA1,
CTRL, KCNA3, MYLK3, KLF2, RRAS, CTSD, KITLG, MYO9A, CCL7, SLC36A3, CORO6, PEAK1, BRAF, BUB1B-PAK6, CD40LG, MYD88, LYVE1, ADD3, PTH1R, P2RY12, RASGRP1, PRKG1, CLEC7A, FLOT1, FASLG,
PAG1, MYL2, JAG1, MYO18A, HNF1A, OR5AP2, ZNF395, ROBO1, ORAI3, PODXL, CXCR3, SPHK1, NOTCH1, GAS7, PROM1, PTGS2, ADGRB1, CCL20, SOX2, ATG7, CTSL, ITGB4, DIABLO, EMCN, HPRT1,
LAMP2, LRRK1, EPN3, SEPTIN2, HDGFL1, CD302, ARHGAP10, LPAR1, DCTN4, OCLN, WNT16, TIMP3, CYBA, CCL11, KIF21A, ANK2, CD81, ENAH, WNT1, CORO7-PAM16, L1CAM, PSMA7, ORAI2, CLIC1, TRPC1,
ADD1, NLRP3, NDUFA13, MDM2, GCSAM, SNX18, IKBKB, ADD2, DLL4, H3-3B, COL18A1, GDF2, ACAP1, CDPF1, NMT1, RASSF3, ARFGAP1, AFDN, SCN9A, ANXA2, CD200, IL5, EPHA1, TRPM4, IQSEC1,
PDXP, PDCD4, INPP5K, POU5F1, LY75-CD302, MRE11, ARL4C, LGR4, TACSTD2, STAT5A, NPHS1, AREG, DEF8, HMOX1, CRISPLD1, BCL2L1, RECK, ANXA1, MYO1G, SLC2A1, PICK1, CDKN1B, KEAP1, ANGPT1, YWHAQ,
APP, ADGRB3, ALPL, TGFA, RAB33B, MMP16, RAP2B, ECT2, IRAG1, IFNB1, TLNRD1, TRPV6, CLEC1B, GNAQ, EEIG1, RPS6KA1, CD2, DMD, TRPV1, ARPIN-AP3S2, FCHO2, MYO1A, SLC5A12, TSPAN7, SCN2B,
XIAP, TGFBR2, MAPK14, BMP4, SIRT1, RAB4A, ESPN, H3C7, UNC5B, DOK7, H3-7, LHX3, SYNE1, H3-5, H3C13, MRPS2, H3-4, STIM2, CNN2, ARFIP1, NOXA1, IL1R1, NOSTRIN, PDE3A, CCDC12,
EFHD2, ARRB1, MUSK, EPS8L1, CD300LG, CASR, TGFB3, OR6Q1, FMN2, SEPTIN3, JAK2, MYH2, ZEB2, ARF4, AMOT, NOX3, MMP11, RAB40A, ALOX15, SEMA6D, PRKCE, GDI1, ATG5, IL34, CXCL13,
EPS15, CREB1, PIK3C2B, CXCL5, IFNA1, LOXL2, CASP8, EPS8L3, FLT3LG, NEBL, SPATA13, CD24, DDR2, TGFBR1, ARFGAP2, IL15, OCRL, ACKR2, FCHSD2, CTLA4, SLA2, SCN3A, S100A9, DES, IZUMO1

Gene set: Podosome
An actin-rich adhesion structure characterized by formation upon cell substrate contact and localization at the substrate-attached part of the cell, contain an F-actin-rich core surrounded by a ring structure containing proteins such as vinculin and talin, and have a diameter of 0.5 mm. (Gene Ontology, GO_0002102)
Link: http://amigo.geneontology.org/amigo/term/GO:0002102
